# azurophil granule lumen (GO:0035578)

Organism: Homo sapiens
Source: miEAA, GO Annotations indirect mature

microRNAs (1042):
hsa-miR-650, hsa-miR-6756-5p, hsa-let-7b-5p, hsa-miR-548ar-3p, hsa-miR-4753-5p, hsa-miR-25-5p, hsa-miR-371b-3p, hsa-miR-4436b-3p, hsa-miR-766-5p, hsa-miR-4722-5p, hsa-miR-6788-5p, hsa-miR-34a-5p, hsa-miR-3714, hsa-miR-4692, hsa-miR-758-5p, hsa-miR-8056, hsa-miR-369-3p, hsa-miR-1909-3p, hsa-miR-2355-3p, hsa-miR-4270, hsa-miR-3183, hsa-miR-5585-3p, hsa-miR-192-3p, hsa-miR-4670-3p, hsa-miR-2276-5p,
hsa-miR-4711-5p, hsa-miR-122-5p, hsa-miR-6808-3p, hsa-miR-4478, hsa-miR-1287-5p, hsa-miR-130a-3p, hsa-miR-3620-3p, hsa-miR-6785-5p, hsa-miR-8083, hsa-miR-4773, hsa-miR-5009-5p, hsa-miR-6765-5p, hsa-miR-3918, hsa-miR-4314, hsa-miR-28-5p, hsa-miR-6753-5p, hsa-miR-6729-5p, hsa-miR-26a-5p, hsa-miR-1827, hsa-miR-4745-5p, hsa-miR-132-3p, hsa-miR-4662b, hsa-miR-17-5p, hsa-miR-8085, hsa-miR-5007-3p,
hsa-miR-4520-3p, hsa-miR-6763-5p, hsa-miR-16-2-3p, hsa-miR-18a-5p, hsa-miR-30b-3p, hsa-miR-342-3p, hsa-miR-4438, hsa-miR-221-5p, hsa-miR-4659a-5p, hsa-let-7a-5p, hsa-miR-4725-3p, hsa-miR-5692b, hsa-miR-383-5p, hsa-miR-5196-3p, hsa-miR-4466, hsa-miR-22-3p, hsa-miR-204-5p, hsa-miR-6835-3p, hsa-miR-7151-3p, hsa-miR-483-3p, hsa-miR-4494, hsa-miR-548ah-5p, hsa-miR-5682, hsa-miR-9-5p, hsa-miR-6828-3p,
hsa-miR-495-5p, hsa-miR-6813-5p, hsa-miR-4256, hsa-miR-450b-5p, hsa-miR-27a-3p, hsa-miR-5000-5p, hsa-miR-146a-5p, hsa-miR-26b-5p, hsa-miR-1270, hsa-miR-383-3p, hsa-miR-708-5p, hsa-miR-329-3p, hsa-miR-4269, hsa-miR-4720-3p, hsa-miR-5697, hsa-miR-3939, hsa-miR-31-5p, hsa-miR-7150, hsa-miR-216a-3p, hsa-miR-6837-5p, hsa-miR-183-5p, hsa-miR-1324, hsa-miR-6874-5p, hsa-miR-1269a, hsa-miR-29a-5p,
hsa-miR-6758-5p, hsa-miR-511-3p, hsa-miR-6754-5p, hsa-miR-451a, hsa-miR-548h-3p, hsa-miR-19b-3p, hsa-miR-3158-5p, hsa-miR-5687, hsa-miR-5090, hsa-miR-541-5p, hsa-miR-522-3p, hsa-miR-1278, hsa-miR-6077, hsa-miR-3658, hsa-miR-8058, hsa-miR-548s, hsa-miR-5189-5p, hsa-miR-4327, hsa-miR-4716-5p, hsa-miR-16-5p, hsa-miR-4287, hsa-miR-196a-5p, hsa-miR-449b-3p, hsa-miR-646, hsa-miR-3187-3p,
hsa-miR-6884-5p, hsa-miR-4293, hsa-miR-8073, hsa-miR-3140-3p, hsa-miR-4733-5p, hsa-miR-154-3p, hsa-miR-3135b, hsa-miR-6852-3p, hsa-miR-6817-3p, hsa-miR-4793-5p, hsa-miR-6127, hsa-miR-6838-5p, hsa-miR-4649-3p, hsa-miR-30c-5p, hsa-miR-3922-3p, hsa-miR-10b-5p, hsa-miR-3680-3p, hsa-miR-539-5p, hsa-miR-361-5p, hsa-miR-3613-3p, hsa-miR-6880-5p, hsa-miR-770-5p, hsa-miR-4689, hsa-miR-6847-3p, hsa-miR-668-3p,
hsa-miR-375-3p, hsa-miR-514b-5p, hsa-miR-6749-3p, hsa-miR-3185, hsa-miR-3668, hsa-miR-224-5p, hsa-miR-6872-3p, hsa-miR-4691-3p, hsa-miR-377-5p, hsa-miR-873-5p, hsa-miR-6078, hsa-miR-7106-5p, hsa-miR-505-3p, hsa-miR-96-5p, hsa-miR-423-5p, hsa-miR-548k, hsa-miR-5698, hsa-miR-1237-3p, hsa-miR-4433a-5p, hsa-miR-7853-5p, hsa-miR-625-3p, hsa-miR-3688-5p, hsa-miR-1915-3p, hsa-miR-1277-5p, hsa-miR-3123,
hsa-miR-498-5p, hsa-miR-208b-3p, hsa-miR-4632-5p, hsa-miR-587, hsa-miR-7160-5p, hsa-miR-138-2-3p, hsa-miR-432-3p, hsa-miR-4703-5p, hsa-miR-6738-3p, hsa-miR-8069, hsa-miR-548aq-3p, hsa-miR-92b-3p, hsa-miR-421, hsa-miR-660-3p, hsa-miR-105-5p, hsa-miR-4765, hsa-miR-1180-3p, hsa-miR-4497, hsa-miR-5194, hsa-miR-6848-3p, hsa-miR-6081, hsa-miR-24-3p, hsa-miR-211-5p, hsa-miR-5088-3p, hsa-miR-5704,
hsa-miR-6741-5p, hsa-miR-6778-3p, hsa-miR-6856-5p, hsa-miR-219b-3p, hsa-miR-4268, hsa-miR-7113-3p, hsa-miR-548az-5p, hsa-miR-6838-3p, hsa-miR-4661-5p, hsa-miR-204-3p, hsa-miR-3153, hsa-miR-6511b-5p, hsa-miR-103a-3p, hsa-miR-3529-5p, hsa-miR-887-5p, hsa-miR-1301-3p, hsa-miR-6748-5p, hsa-miR-4723-3p, hsa-miR-3147, hsa-miR-4795-5p, hsa-miR-518f-3p, hsa-miR-5681a, hsa-miR-4793-3p, hsa-miR-6784-3p, hsa-miR-548az-3p,
hsa-miR-6512-3p, hsa-miR-6079, hsa-miR-663a, hsa-miR-675-5p, hsa-miR-513c-5p, hsa-miR-324-3p, hsa-miR-4786-5p, hsa-miR-4698, hsa-miR-550b-2-5p, hsa-miR-4717-5p, hsa-miR-3128, hsa-miR-6827-3p, hsa-miR-3926, hsa-miR-1-3p, hsa-miR-7973, hsa-miR-219a-1-3p, hsa-miR-411-5p, hsa-let-7d-5p, hsa-miR-6859-5p, hsa-miR-142-5p, hsa-miR-92a-3p, hsa-miR-7704, hsa-miR-548f-3p, hsa-miR-4722-3p, hsa-miR-6722-3p,
hsa-miR-8485, hsa-miR-4423-5p, hsa-miR-29a-3p, hsa-miR-3924, hsa-miR-376b-5p, hsa-miR-671-5p, hsa-miR-143-5p, hsa-miR-4652-5p, hsa-miR-3667-3p, hsa-miR-103b, hsa-miR-7975, hsa-miR-1207-5p, hsa-miR-3664-3p, hsa-miR-378a-5p, hsa-miR-6769b-3p, hsa-miR-6738-5p, hsa-miR-6780b-5p, hsa-miR-6787-5p, hsa-miR-5010-3p, hsa-miR-6797-5p, hsa-miR-1273h-5p, hsa-miR-144-3p, hsa-miR-5003-3p, hsa-miR-5691, hsa-miR-4418,
hsa-miR-4747-5p, hsa-miR-4728-3p, hsa-miR-4537, hsa-miR-6831-3p, hsa-miR-4673, hsa-miR-3191-3p, hsa-miR-4253, hsa-miR-6130, hsa-miR-7-2-3p, hsa-miR-548ah-3p, hsa-miR-200b-3p, hsa-miR-939-3p, hsa-miR-149-5p, hsa-miR-552-3p, hsa-miR-4728-5p, hsa-miR-376c-5p, hsa-miR-2110, hsa-miR-1304-5p, hsa-miR-181a-5p, hsa-miR-6890-3p, hsa-miR-205-5p, hsa-miR-130b-3p, hsa-miR-3622a-5p, hsa-miR-4691-5p, hsa-miR-1297,
hsa-miR-216b-5p, hsa-miR-5011-5p, hsa-miR-4712-3p, hsa-miR-4529-3p, hsa-miR-487a-3p, hsa-miR-597-5p, hsa-miR-4507, hsa-miR-548aj-3p, hsa-miR-4510, hsa-miR-4524b-5p, hsa-miR-301b-3p, hsa-miR-3690, hsa-miR-6843-3p, hsa-miR-497-5p, hsa-miR-6859-3p, hsa-miR-4797-5p, hsa-miR-6849-3p, hsa-miR-1321, hsa-miR-3612, hsa-miR-3177-5p, hsa-miR-1294, hsa-miR-423-3p, hsa-miR-2467-3p, hsa-miR-4701-3p, hsa-miR-4742-3p,
hsa-miR-365a-5p, hsa-miR-4308, hsa-miR-1301-5p, hsa-miR-15a-3p, hsa-miR-181b-3p, hsa-miR-889-3p, hsa-miR-548an, hsa-miR-4732-5p, hsa-miR-3609, hsa-miR-4694-3p, hsa-miR-4735-5p, hsa-miR-615-3p, hsa-miR-4735-3p, hsa-miR-4436b-5p, hsa-miR-6822-5p, hsa-miR-6871-5p, hsa-miR-6739-5p, hsa-miR-3157-5p, hsa-miR-361-3p, hsa-miR-1293, hsa-miR-216b-3p, hsa-miR-3194-3p, hsa-miR-3942-5p, hsa-miR-3605-5p, hsa-miR-129-5p,
hsa-miR-7854-3p, hsa-miR-1306-5p, hsa-miR-6735-5p, hsa-miR-1236-5p, hsa-miR-4703-3p, hsa-miR-455-5p, hsa-miR-6502-5p, hsa-miR-612, hsa-miR-3909, hsa-miR-4302, hsa-miR-505-5p, hsa-miR-450a-2-3p, hsa-miR-1248, hsa-miR-1253, hsa-miR-6834-5p, hsa-miR-6867-5p, hsa-miR-4695-5p, hsa-miR-609, hsa-miR-6888-5p, hsa-miR-4668-5p, hsa-miR-6811-5p, hsa-miR-598-5p, hsa-miR-4499, hsa-miR-509-5p, hsa-miR-1251-3p,
hsa-miR-3689c, hsa-miR-3672, hsa-miR-3646, hsa-miR-623, hsa-miR-5003-5p, hsa-miR-199a-3p, hsa-miR-18b-3p, hsa-miR-642a-5p, hsa-miR-6887-3p, hsa-miR-877-3p, hsa-miR-7-5p, hsa-miR-200c-3p, hsa-miR-1243, hsa-miR-7845-5p, hsa-miR-455-3p, hsa-miR-1914-3p, hsa-miR-6846-3p, hsa-miR-7852-3p, hsa-miR-6500-3p, hsa-miR-6732-5p, hsa-miR-450a-1-3p, hsa-miR-183-3p, hsa-miR-548t-5p, hsa-miR-6857-5p, hsa-miR-3202,
hsa-miR-629-3p, hsa-miR-545-5p, hsa-miR-4755-5p, hsa-miR-4286, hsa-miR-371b-5p, hsa-miR-3927-5p, hsa-miR-3938, hsa-miR-4694-5p, hsa-miR-561-5p, hsa-miR-5197-5p, hsa-miR-4725-5p, hsa-miR-532-3p, hsa-miR-3199, hsa-miR-3622b-5p, hsa-miR-3689b-3p, hsa-miR-127-5p, hsa-miR-4653-3p, hsa-miR-376a-5p, hsa-miR-6879-5p, hsa-miR-202-3p, hsa-miR-6787-3p, hsa-miR-6730-5p, hsa-miR-578, hsa-miR-6503-3p, hsa-miR-1304-3p,
hsa-miR-4639-3p, hsa-miR-3652, hsa-miR-25-3p, hsa-miR-1224-3p, hsa-miR-301a-3p, hsa-miR-6795-3p, hsa-miR-98-5p, hsa-miR-1305, hsa-miR-429, hsa-miR-9-3p, hsa-miR-320b, hsa-miR-6510-5p, hsa-miR-4483, hsa-miR-8077, hsa-miR-5700, hsa-miR-6715b-5p, hsa-miR-181c-5p, hsa-miR-7850-5p, hsa-miR-513c-3p, hsa-miR-548aw, hsa-miR-6807-5p, hsa-miR-5006-3p, hsa-miR-30d-5p, hsa-miR-744-5p, hsa-miR-3654,
hsa-miR-6772-3p, hsa-miR-765, hsa-miR-6773-3p, hsa-miR-3125, hsa-miR-490-5p, hsa-miR-6893-5p, hsa-miR-484, hsa-miR-4643, hsa-miR-301a-5p, hsa-miR-6759-3p, hsa-miR-548z, hsa-miR-6129, hsa-miR-4284, hsa-miR-215-5p, hsa-miR-4452, hsa-miR-6851-5p, hsa-miR-7154-3p, hsa-miR-1260a, hsa-miR-4486, hsa-miR-6856-3p, hsa-miR-5190, hsa-miR-7843-5p, hsa-miR-665, hsa-miR-93-5p, hsa-miR-30c-2-3p,
hsa-miR-409-5p, hsa-miR-6515-5p, hsa-miR-4520-2-3p, hsa-miR-500b-3p, hsa-miR-3944-5p, hsa-miR-186-3p, hsa-miR-3671, hsa-miR-1281, hsa-miR-509-3-5p, hsa-miR-4772-3p, hsa-miR-524-5p, hsa-miR-4739, hsa-miR-3929, hsa-miR-4761-3p, hsa-miR-33a-5p, hsa-miR-6828-5p, hsa-miR-4433a-3p, hsa-miR-3974, hsa-miR-6089, hsa-miR-6734-3p, hsa-miR-330-5p, hsa-miR-769-3p, hsa-miR-508-5p, hsa-miR-4719, hsa-miR-3190-3p,
hsa-miR-1292-5p, hsa-miR-9500, hsa-miR-4522, hsa-miR-330-3p, hsa-miR-4475, hsa-miR-106a-5p, hsa-miR-1200, hsa-miR-6892-5p, hsa-miR-4638-5p, hsa-miR-5584-5p, hsa-miR-222-3p, hsa-miR-3616-5p, hsa-miR-607, hsa-miR-6839-5p, hsa-miR-3913-5p, hsa-miR-107, hsa-miR-6894-5p, hsa-miR-1199-3p, hsa-miR-4768-3p, hsa-miR-218-5p, hsa-miR-367-3p, hsa-miR-548av-5p, hsa-miR-4752, hsa-miR-5590-5p, hsa-miR-3678-3p,
hsa-miR-759, hsa-miR-509-3p, hsa-miR-1976, hsa-miR-4469, hsa-miR-6777-3p, hsa-miR-1258, hsa-miR-195-3p, hsa-let-7i-5p, hsa-miR-6515-3p, hsa-miR-3122, hsa-miR-6504-3p, hsa-miR-4685-3p, hsa-miR-6877-3p, hsa-miR-26a-1-3p, hsa-miR-574-5p, hsa-miR-6770-5p, hsa-miR-3157-3p, hsa-miR-4432, hsa-miR-6736-3p, hsa-miR-4763-3p, hsa-miR-6864-3p, hsa-miR-4420, hsa-miR-4750-3p, hsa-miR-4714-3p, hsa-miR-6736-5p,
hsa-miR-23b-3p, hsa-miR-1470, hsa-miR-221-3p, hsa-miR-8055, hsa-miR-6132, hsa-miR-20b-5p, hsa-miR-6873-3p, hsa-miR-4524a-5p, hsa-miR-1225-3p, hsa-miR-125a-3p, hsa-miR-562, hsa-miR-6829-3p, hsa-miR-6088, hsa-miR-513a-5p, hsa-miR-3141, hsa-miR-4756-5p, hsa-miR-4760-3p, hsa-miR-18b-5p, hsa-miR-6840-3p, hsa-miR-6513-3p, hsa-miR-29b-3p, hsa-miR-4649-5p, hsa-miR-4770, hsa-miR-196b-5p, hsa-miR-3688-3p,
hsa-miR-664a-3p, hsa-miR-6831-5p, hsa-miR-4448, hsa-miR-3922-5p, hsa-miR-944, hsa-miR-124-3p, hsa-miR-4684-5p, hsa-miR-6764-5p, hsa-miR-206, hsa-miR-4709-3p, hsa-miR-186-5p, hsa-miR-500a-3p, hsa-miR-6770-3p, hsa-miR-4776-3p, hsa-miR-8057, hsa-miR-519b-3p, hsa-miR-3934-5p, hsa-miR-378j, hsa-miR-6747-3p, hsa-miR-4441, hsa-miR-224-3p, hsa-miR-4538, hsa-miR-4294, hsa-miR-3179, hsa-miR-488-3p,
hsa-miR-504-3p, hsa-miR-1908-5p, hsa-miR-151a-3p, hsa-miR-4254, hsa-miR-6071, hsa-miR-744-3p, hsa-miR-513a-3p, hsa-miR-1825, hsa-miR-7843-3p, hsa-miR-7114-5p, hsa-miR-4443, hsa-miR-454-5p, hsa-miR-5582-3p, hsa-miR-4675, hsa-miR-3675-3p, hsa-miR-6871-3p, hsa-miR-7703, hsa-miR-4741, hsa-miR-6867-3p, hsa-miR-545-3p, hsa-miR-199b-5p, hsa-miR-551b-5p, hsa-miR-6819-3p, hsa-miR-328-3p, hsa-miR-6745,
hsa-miR-4271, hsa-miR-6869-5p, hsa-miR-30a-5p, hsa-miR-4796-3p, hsa-miR-106a-3p, hsa-miR-890, hsa-miR-6810-5p, hsa-miR-6792-3p, hsa-miR-495-3p, hsa-miR-211-3p, hsa-miR-4301, hsa-miR-378a-3p, hsa-miR-320a-3p, hsa-miR-4430, hsa-miR-26b-3p, hsa-miR-6086, hsa-miR-3190-5p, hsa-miR-6820-5p, hsa-let-7f-5p, hsa-miR-3681-3p, hsa-miR-520d-5p, hsa-miR-769-5p, hsa-miR-6499-3p, hsa-miR-4471, hsa-miR-208b-5p,
hsa-miR-499b-5p, hsa-miR-7157-5p, hsa-miR-4324, hsa-miR-181b-2-3p, hsa-miR-365a-3p, hsa-miR-1972, hsa-miR-6799-5p, hsa-miR-3614-3p, hsa-miR-4517, hsa-miR-3940-5p, hsa-miR-486-3p, hsa-miR-374c-5p, hsa-miR-1286, hsa-miR-3925-3p, hsa-miR-363-5p, hsa-miR-4781-3p, hsa-miR-6791-5p, hsa-miR-6865-3p, hsa-miR-106b-5p, hsa-miR-1285-3p, hsa-miR-8076, hsa-miR-4433b-5p, hsa-miR-4455, hsa-miR-6839-3p, hsa-miR-30e-5p,
hsa-miR-382-5p, hsa-miR-941, hsa-miR-5571-5p, hsa-miR-6845-3p, hsa-miR-6131, hsa-miR-3150a-3p, hsa-miR-6775-5p, hsa-miR-564, hsa-miR-6741-3p, hsa-miR-7110-3p, hsa-miR-7152-5p, hsa-miR-1249-5p, hsa-miR-1227-3p, hsa-miR-4775, hsa-miR-6890-5p, hsa-miR-340-5p, hsa-miR-4435, hsa-miR-1255a, hsa-miR-410-3p, hsa-miR-93-3p, hsa-miR-3120-3p, hsa-miR-760, hsa-miR-4266, hsa-miR-676-3p, hsa-miR-6722-5p,
hsa-miR-494-3p, hsa-miR-181a-2-3p, hsa-miR-212-5p, hsa-miR-6878-5p, hsa-miR-6873-5p, hsa-miR-6720-5p, hsa-miR-548ac, hsa-miR-15a-5p, hsa-miR-379-5p, hsa-miR-659-3p, hsa-miR-5193, hsa-miR-3133, hsa-miR-10a-3p, hsa-miR-4790-3p, hsa-miR-4763-5p, hsa-miR-1244, hsa-miR-363-3p, hsa-miR-1224-5p, hsa-miR-6516-5p, hsa-miR-149-3p, hsa-miR-346, hsa-miR-548au-3p, hsa-miR-4297, hsa-miR-32-5p, hsa-miR-557,
hsa-miR-216a-5p, hsa-miR-4465, hsa-miR-6733-5p, hsa-miR-4252, hsa-miR-196a-3p, hsa-miR-485-5p, hsa-miR-320c, hsa-miR-935, hsa-miR-324-5p, hsa-miR-4695-3p, hsa-miR-8059, hsa-miR-6858-5p, hsa-miR-4701-5p, hsa-miR-5581-5p, hsa-miR-4261, hsa-miR-15b-5p, hsa-miR-543, hsa-miR-384, hsa-miR-519a-3p, hsa-miR-512-5p, hsa-miR-6746-5p, hsa-miR-6879-3p, hsa-miR-4282, hsa-miR-320e, hsa-miR-6826-3p,
hsa-miR-326, hsa-miR-4530, hsa-miR-654-3p, hsa-miR-8084, hsa-miR-6516-3p, hsa-miR-4425, hsa-miR-4251, hsa-miR-503-5p, hsa-miR-7111-3p, hsa-miR-371a-5p, hsa-miR-507, hsa-miR-135b-3p, hsa-miR-4804-3p, hsa-miR-5590-3p, hsa-miR-8060, hsa-miR-185-5p, hsa-miR-6779-5p, hsa-miR-5197-3p, hsa-miR-6760-5p, hsa-miR-1233-3p, hsa-miR-3663-5p, hsa-miR-4467, hsa-miR-3975, hsa-miR-1295a, hsa-miR-7162-3p,
hsa-miR-548x-3p, hsa-miR-6750-5p, hsa-miR-4295, hsa-miR-622, hsa-miR-208a-5p, hsa-miR-6727-3p, hsa-miR-1268b, hsa-miR-6501-5p, hsa-miR-193b-5p, hsa-miR-5692c, hsa-miR-185-3p, hsa-miR-372-5p, hsa-miR-340-3p, hsa-miR-3920, hsa-miR-5191, hsa-miR-335-5p, hsa-miR-4736, hsa-miR-150-5p, hsa-miR-585-3p, hsa-miR-4279, hsa-miR-3176, hsa-miR-2467-5p, hsa-miR-4772-5p, hsa-miR-588, hsa-miR-503-3p,
hsa-miR-3927-3p, hsa-miR-6836-5p, hsa-miR-1261, hsa-miR-6808-5p, hsa-miR-30c-1-3p, hsa-miR-7977, hsa-miR-4310, hsa-let-7e-5p, hsa-miR-302c-3p, hsa-miR-6876-5p, hsa-miR-18a-3p, hsa-miR-4495, hsa-miR-548bb-3p, hsa-miR-6513-5p, hsa-miR-33b-5p, hsa-miR-3124-3p, hsa-miR-1285-5p, hsa-miR-380-5p, hsa-miR-19a-3p, hsa-miR-133a-3p, hsa-miR-208a-3p, hsa-miR-301b-5p, hsa-miR-4708-5p, hsa-miR-7847-3p, hsa-miR-199a-5p,
hsa-miR-4514, hsa-miR-1910-3p, hsa-miR-3689a-3p, hsa-miR-192-5p, hsa-miR-6743-5p, hsa-miR-6892-3p, hsa-miR-1247-3p, hsa-miR-4485-5p, hsa-miR-4799-5p, hsa-miR-190a-3p, hsa-miR-100-5p, hsa-miR-6805-5p, hsa-miR-592, hsa-miR-2113, hsa-miR-4688, hsa-miR-371a-3p, hsa-miR-331-3p, hsa-miR-3150b-3p, hsa-miR-548d-3p, hsa-miR-1307-3p, hsa-miR-5571-3p, hsa-miR-5196-5p, hsa-miR-6832-5p, hsa-miR-499b-3p, hsa-miR-2355-5p,
hsa-miR-6789-3p, hsa-miR-1268a, hsa-miR-4784, hsa-miR-548ae-3p, hsa-miR-214-3p, hsa-miR-873-3p, hsa-miR-4733-3p, hsa-miR-3650, hsa-miR-590-3p, hsa-miR-155-5p, hsa-miR-4659b-5p, hsa-miR-6866-5p, hsa-miR-5186, hsa-miR-6772-5p, hsa-miR-4755-3p, hsa-miR-4687-5p, hsa-miR-711, hsa-miR-3611, hsa-miR-374a-5p, hsa-miR-7-1-3p, hsa-miR-4476, hsa-miR-510-5p, hsa-miR-1203, hsa-miR-5001-3p, hsa-miR-29c-3p,
hsa-miR-6884-3p, hsa-miR-4422, hsa-miR-6844, hsa-miR-4292, hsa-miR-877-5p, hsa-miR-6771-3p, hsa-miR-4529-5p, hsa-miR-4742-5p, hsa-miR-652-5p, hsa-miR-20a-5p, hsa-miR-6506-5p, hsa-miR-4662a-5p, hsa-miR-193b-3p, hsa-miR-3666, hsa-miR-6731-5p, hsa-miR-526b-3p, hsa-miR-3148, hsa-miR-8052, hsa-let-7c-5p, hsa-miR-4683, hsa-miR-6853-5p, hsa-miR-527, hsa-miR-661, hsa-miR-4645-5p, hsa-miR-520f-3p,
hsa-miR-4481, hsa-miR-92a-1-5p, hsa-miR-6083, hsa-miR-365b-5p, hsa-miR-6786-3p, hsa-miR-6085, hsa-miR-4463, hsa-miR-6165, hsa-miR-4764-3p, hsa-miR-3659, hsa-miR-548am-3p, hsa-miR-563, hsa-miR-6766-5p, hsa-miR-6862-3p, hsa-miR-412-3p, hsa-miR-636, hsa-miR-1183, hsa-miR-891a-3p, hsa-miR-629-5p, hsa-miR-676-5p, hsa-miR-4500, hsa-miR-3691-5p, hsa-miR-6511a-5p, hsa-miR-4259, hsa-miR-1269b,
hsa-miR-4290, hsa-miR-573, hsa-miR-6875-5p, hsa-miR-4646-5p, hsa-miR-5690, hsa-miR-3928-5p, hsa-miR-5693, hsa-miR-632, hsa-miR-27b-3p, hsa-miR-4796-5p, hsa-miR-6889-3p, hsa-miR-4663, hsa-miR-8054, hsa-miR-5688, hsa-miR-3689d, hsa-miR-542-3p, hsa-miR-128-3p, hsa-miR-4519, hsa-miR-6761-5p, hsa-miR-296-3p, hsa-miR-3180-5p, hsa-miR-181d-5p, hsa-miR-767-3p, hsa-miR-203a-3p, hsa-miR-940,
hsa-miR-4449, hsa-miR-658, hsa-miR-548a-3p, hsa-miR-4426, hsa-miR-518a-5p, hsa-miR-544a, hsa-miR-4458, hsa-miR-4667-3p, hsa-miR-4257, hsa-miR-3144-5p, hsa-miR-6832-3p, hsa-miR-197-3p, hsa-miR-1262, hsa-miR-125b-5p, hsa-miR-454-3p, hsa-miR-143-3p, hsa-miR-3614-5p, hsa-miR-584-5p, hsa-miR-519c-3p, hsa-miR-5189-3p, hsa-miR-3936, hsa-miR-8063, hsa-miR-616-5p, hsa-miR-215-3p, hsa-miR-1226-3p,
hsa-miR-4713-5p, hsa-miR-3074-5p, hsa-miR-6771-5p, hsa-miR-3189-3p, hsa-miR-6805-3p, hsa-miR-605-5p, hsa-miR-550a-3p, hsa-miR-3119, hsa-miR-5683, hsa-miR-1229-3p, hsa-miR-6883-3p, hsa-miR-21-5p, hsa-let-7g-5p, hsa-miR-30b-5p, hsa-miR-6791-3p, hsa-miR-3162-5p, hsa-miR-619-5p, hsa-miR-2278, hsa-miR-6806-3p, hsa-miR-4303, hsa-miR-373-5p, hsa-miR-195-5p, hsa-miR-556-5p, hsa-miR-4650-5p, hsa-miR-1910-5p,
hsa-miR-3126-5p, hsa-miR-4738-3p, hsa-miR-6862-5p, hsa-miR-302f, hsa-miR-181b-5p, hsa-miR-655-3p, hsa-miR-519d-3p, hsa-miR-6133, hsa-miR-424-5p, hsa-miR-1206, hsa-miR-3606-3p, hsa-miR-548e-3p, hsa-miR-4453, hsa-miR-544b, hsa-miR-17-3p, hsa-miR-1255b-5p, hsa-miR-6883-5p, hsa-miR-5680, hsa-miR-374b-5p, hsa-miR-548j-3p, hsa-miR-6895-5p, hsa-miR-3916, hsa-miR-6780a-5p, hsa-miR-6834-3p, hsa-miR-620,
hsa-miR-766-3p, hsa-miR-4635, hsa-miR-499a-3p, hsa-miR-137-3p, hsa-miR-6860, hsa-miR-589-3p, hsa-miR-4647, hsa-miR-3192-5p, hsa-miR-3187-5p, hsa-miR-885-5p, hsa-miR-432-5p, hsa-miR-6134, hsa-miR-1296-5p, hsa-miR-3606-5p, hsa-miR-3188, hsa-miR-3074-3p, hsa-miR-4685-5p
